Effector memory T cell, Undefined, B-cell malignancies
Homo sapiens, CellMarker 2.0

Cell Ontology: CL:0000813
Papers: Epigenetic Profiling and Response to CD19 Chimeric Antigen Receptor T-Cell Therapy in B-Cell Malignancies. Journal of the National Cancer Institute 2021 (PMID 34581788)
Tissue: Undefined
Condition: B-cell malignancies

Marker genes (1):
- CD3: experiment (PMID 34581788)
